PANC-1
Homo sapiens, Enrichr library DepMap CRISPR GeneDependency CellLines 2023

Set type: genes whose CRISPR knockout reduces the fitness of a cancer cell line
Resource: https://depmap.org/

Genes (335):
AAAS, AARS2, AASDHPPT, ACOX1, ACSL3, ADAT3, ADRM1, AIFM1, AKIRIN1, ALDOC, ALX3, AP2B1, AQP7, ARID2, ARMC5, ASH2L, ATAD3B, ATG2A, ATP2B1, ATP5MG, ATP5PF, ATXN10, AVPR1A, BAP1, BBLN,
BET1, BOLA3, BRAP, BRAT1, BRD2, C18ORF21, C1QBP, C9orf78, CA5A, CACNB3, CAMLG, CAND1, CARM1, CCDC144A, CDC25B, CDC42SE1, CDK6, CEP55, CFDP1, CHCHD3, CHCHD5, CHD8, CHTF8, CIAO2A, CITED4,
CLPB, CMC1, CNN2, COA5, COA6, COA7, COG2, COG4, COMT, COP1, COQ2, COX4I1, COX5B, COX6B1, COX6C, CPAMD8, CRYGD, CTC1, CWC25, CXXC1, CYB5B, DCTN1, DDA1, DDN, DDX1,
DDX17, DET1, DIAPH3, DICER1, DLST, DNAJA1, DNAJB6, DNLZ, DOLPP1, DPY19L2, DROSHA, DSCC1, DUXA, EIF5AL1, EIF5B, ELOF1, EMC1, EMC2, EMC4, EMC6, ESCO2, EXOC8, FAF2, FAM222B, FAM50A,
FAR2, FBLIM1, FCHO2, FERMT2, FKBP1A, FLII, FOXK1, FOXM1, FOXO3B, FRG2C, FUBP1, GLRX5, GMNN, GOLGA6L6, GOLGA8R, GON4L, GPAT2, GPI, GSDMA, HAP1, HAPLN2, HAPSTR1, HAX1, HEATR3, HEMK2,
HIGD2A, HK1, HMGN1, HNRNPA1, HNRNPF, HSD17B10, HSD17B12, HSD17B4, HSP90AB1, HTRA2, IDH3A, IFITM2, IMMT, INHBE, INTS14, IST1, ISYNA1, ITGAV, ITGB5, KCNJ9, KCTD5, KDSR, KEAP1, KIAA2013, KIF14,
KLHL12, KRAS, KRT33A, KRTAP5-1, KRTAP5-3, LARS2, LCE1B, LCMT1, LEMD2, LENG8, LGALS9, LIAS, LIN37, LIN54, LLPH, LMNA, LRRC37A3, LRRC37B, LSM12, LTB4R2, MBTPS2, MCMBP, MED7, MEN1, METTL17,
MIB1, MICOS10, MIMS1, MIX23, MPHOSPH6, MRPL11, MRPL20, MRPL24, MRPL50, MRPL9, MRPS15, MRPS2, MRPS25, MRPS26, MRPS27, MRPS31, MRPS35, MRPS9, MT2A, MTCH2, MTIF2, MTX2, MXRA7, MZT2A, NAA35,
NDE1, NDUFA13, NDUFA8, NDUFS1, NDUFS7, NDUFV1, NFE2L3, NFYA, NME2, NSUN4, NUDT16L1, NUP188, NUP35, NUTM2A, OPA3, OR4K1, ORC3, PARL, PARS2, PDCD6IP, PDCL, PDCL3, PDZK1, PET100, PEX1,
PEX10, PEX13, PEX6, PHF12, PNKP, POLR1G, POLR3D, POM121, POTEH, PPP6C, PRCC, PRDM10, PRORP, PRUNE1, PSMG1, PTBP1, PTDSS1, RAB10, RAB5C, RARS2, RBM12, RBM18, REV1, RGP1, RIPK3,
RMDN3, RNF123, RNF40, RPRD2, RSPH9, RTRAF, RTTN, SAP130, SCAF11, SCAF4, SCNM1, SLC2A1, SLC4A5, SMPD4, SNRNP48, SOWAHC, SOX9, SPAG5, SPATA31A7, SPRING1, SREBF1, SRRM2, SSBP3, STARD7, STEAP3,
STIP1, TAF1D, TAFAZZIN, TBC1D28, TBL1XR1, TECR, TEKT4, TGFBRAP1, THOC6, TIMM17A, TIMM8A, TIPRL, TMEM11, TMSB10, TOMM70, TOR2A, TOX4, TPRKB, TRIR, TRMT10C, TSLIG3B, TSPYL5, TUBD1, TWF1, TXNRD1,
UBA6, UBE2G2, UBE2S, UBE2V1, UNC50, USE1, USP18, VAPA, VPS16, VPS52, VPS53, VPS54, VTI1B, WAC, WARS2, WDR26, WDR73, YEATS2, YIPF3, YJEFN3, YME1L1, YPEL1, YPEL3, ZBTB7A, ZC3H13,
ZC3H3, ZEB1, ZFP36L2, ZNF273, ZNF593, ZNF658, ZNF91, ZNHIT1, ZRANB2, ZSWIM8
